Relations of Homo sapiens MOS in MSigDB transcription factor motif sets, through Pathway Commons

MOS has its expression controlled by CDC5L; GATA1; GATA6; NR1H4; PDX1; POU3F2; REPIN1.